adult T-cell leukemia/lymphoma
Homo sapiens, Rat Genome Database disease ontology annotations

A T-cell acute leukemia that results in abnormal increase of lymphocytes, derives from T-cells, has material basis in human T-cell leukemia virus type 1 (Deltaretrovirus priTlym1), which is transmitted by sexual contact, transmitted by contaminated needles used by intravenous-drug users, and transmitted by breast feeding. The infection results in formation of skin lesions.

Identifier: DOID:0050523
Synonyms: acute T-cell leukemia lymphoma, HTLV I associated; adult T-cell leukemia; Adult T-cell leukemia/lymphoma (HTLV-1 positive); adult T-cell leukemia-lymphomas; adult T-cell leukemias; ATLL
Parent terms: is a T-cell acute lymphoblastic leukemia; is a viral infectious disease
Evidence codes: EXP inferred from experiment; IAGP association of genotype and phenotype; IEA electronic annotation; IEP expression pattern; ISO sequence orthology

Genes annotated directly (46):
- BIRC5 (baculoviral IAP repeat containing 5): EXP from CTD PMID:16497974
- FYN (FYN proto-oncogene, Src family tyrosine kinase): EXP from CTD PMID:26437031
- CSNK2A1 (casein kinase 2 alpha 1): EXP from CTD PMID:26437031
- GPR183 (G protein-coupled receptor 183): EXP from CTD PMID:26437031
- PRKCB (protein kinase C beta): EXP from CTD PMID:26437031
- TP73 (tumor protein p73): EXP from CTD PMID:26437031
- STAT3 (signal transducer and activator of transcription 3): EXP from CTD PMID:24090995
- MYB (MYB proto-oncogene, transcription factor): disease progression, IEP PMID:27307595
- PLCG1 (phospholipase C gamma 1): EXP from CTD PMID:26437031
- IL6 (interleukin 6): IEP PMID:10374863
- IKZF2 (IKAROS family zinc finger 2): EXP from CTD PMID:26437031
- CARD11 (caspase recruitment domain family member 11): EXP from CTD PMID:26437031
- IRF4 (interferon regulatory factor 4): EXP from CTD PMID:26437031
- CCR7 (C-C motif chemokine receptor 7): EXP from CTD PMID:26437031
- TAL2 (TAL bHLH transcription factor 2): IAGP PMID:1763056
- FOXP3 (forkhead box P3): EXP from CTD PMID:23962110 | disease progression, IEP PMID:23797717
- IL5 (interleukin 5): disease progression, IEP PMID:16425276
- CD274 (CD274 molecule): disease progression, IEP PMID:27418641
- VAV1 (vav guanine nucleotide exchange factor 1): EXP from CTD PMID:26437031
- CSNK2B (casein kinase 2 beta): EXP from CTD PMID:26437031
- ICOS (inducible T cell costimulator): EXP from CTD PMID:26437031
- IL4 (interleukin 4): EXP from CTD PMID:23962110
- NRAS (NRAS proto-oncogene, GTPase): disease progression, ISO PMID:21586752
- CD68 (CD68 molecule): disease progression, IEP PMID:23557330
- TLX1 (T cell leukemia homeobox 1): EXP from CTD PMID:1717256; IAGP PMID:1683261
- CD86 (CD86 molecule): ISO PMID:10590132
- TNFSF8 (TNF superfamily member 8): EXP from CTD PMID:9058727
- NOTCH1 (notch receptor 1): IAGP PMID:16707600
- JAK3 (Janus kinase 3): IAGP PMID:21821710
- IFNA1 (interferon alpha 1): EXP from CTD PMID:20370541
- IL10 (interleukin 10): EXP from CTD PMID:23962110; IEP PMID:8704212
- HNRNPA2B1 (heterogeneous nuclear ribonucleoprotein A2/B1): EXP from CTD PMID:26437031
- IFNG (interferon gamma): EXP from CTD PMID:23962110 | treatment, ISO PMID:8800741
- CTLA4 (cytotoxic T-lymphocyte associated protein 4): EXP from CTD PMID:26437031
- IFNA2 (interferon alpha 2): EXP from CTD PMID:12560223
- GATA3 (GATA binding protein 3): EXP from CTD PMID:26437031
- TERF2 (telomeric repeat binding factor 2): EXP from CTD PMID:17643074
- FAS (Fas cell surface death receptor): IEP PMID:7513372 | susceptibility, IAGP PMID:17962369
- CD28 (CD28 molecule): EXP from CTD PMID:26437031
- CD80 (CD80 molecule): ISO PMID:10590132
- TP53 (tumor protein p53): IEA from GAD PMID:15118671
- CSNK1A1 (casein kinase 1 alpha 1): EXP from CTD PMID:26437031
- CD163 (CD163 molecule): disease progression, IEP PMID:23557330
- BMP6 (bone morphogenetic protein 6): EXP from CTD PMID:18688853
- IL2 (interleukin 2): EXP from CTD PMID:23962110
- CCR4 (C-C motif chemokine receptor 4): EXP from CTD PMID:26437031
